# steroid hormone receptor signaling pathway

Organism: Gallus gallus
Source: Gene Ontology annotations
Aspect: biological process
Evidence codes: IBA biological aspect of ancestor; IEA electronic annotation

The series of molecular signals mediated by a steroid hormone binding to a receptor.

Genes annotated directly (1):
- ABHD2 (abhydrolase domain containing 2): involved in, IBA; IEA

Genes annotated directly: involved in, IEA (5):
- ESR1 (estrogen receptor 1)
- GPER1 (G protein-coupled estrogen receptor 1)
- LOC419080 (olfactory receptor 51G2-like)
- PGR (progesterone receptor)
- ZDHHC7 (zinc finger DHHC-type containing 7)

Further genes annotated to more specific terms (33):
RXRG, KDM4C, TRIP4, PAQR7, UBR5, KDM3A, AR, MED1, TMF1, A0A8V0XAB0, ZMIZ1, PDE3A, SRC, DDX17, ESR2, NKX3-1, NEDD4, UBE3A, C1orf116, WBP2, DDX5, PAQR8, PARK7, PPARGC1B, RXRA,
ESRRG, NR3C1, POU4F2, PPARA, HNF4beta, ESRRB, YWHAH, RWDD1

Identifier: GO:0043401
Synonyms: steroid hormone mediated signalling; steroid hormone-mediated signaling pathway
Parent terms: is a hormone-mediated signaling pathway; part of cellular response to steroid hormone stimulus
Child terms with annotated genes: nuclear receptor-mediated steroid hormone signaling pathway (39)
